Disease: Auriculocondylar Syndrome 4
Species: Rattus norvegicus
Database: Rat Genome Database disease ontology annotations
Description: A disease characterized by malformed ears, round face, puffy cheeks, micrognathia, microstomia, malocclusion, and abnormal mandibular condyles with temporomandibular joint abnormalities. Caused by heterozygosity for a tandem duplication within the HDAC9 gene on chromosome 7p21.
Identifier: DOID:9006579
Synonyms: ARCND4
Parent terms: is a Auriculocondylar Syndrome
Evidence codes: ISO sequence orthology

Genes annotated directly (1):
- Hdac9 (histone deacetylase 9): ISO from ClinVar; ISO from OMIM
